Gene list: Driver genes in LIPO
Species: Homo sapiens
Database: IntOGen compendium of mutational cancer drivers
Parent terms: is a Cancer driver genes, all tumour types

Drivers (6):
- PTEN (phosphatase and tensin homolog): loss of function, (11% of 27 samples, HARTWIG_WGS_LIPO_2023)
- MB21D2 (Mab-21 domain containing 2): activating, (7% of 27 samples, HARTWIG_WGS_LIPO_2023)
- ACSL6 (acyl-CoA synthetase long chain family member 6): activating, (7% of 27 samples, HARTWIG_WGS_LIPO_2023)
- TP53 (tumor protein p53): activating, (7% of 27 samples, HARTWIG_WGS_LIPO_2023)
- RB1 (RB transcriptional corepressor 1): loss of function, (7% of 27 samples, HARTWIG_WGS_LIPO_2023)
- PIK3CA (phosphatidylinositol-4,5-bisphosphate 3-kinase catalytic subunit alpha): activating, (11% of 27 samples, HARTWIG_WGS_LIPO_2023)
